G31544HA
Homo sapiens, Enrichr library GlyGen Glycosylated Proteins 2022

Set type: proteins carrying a glycan
Resource: https://www.glygen.org/

Genes (34):
ALCAM, ALPI, AZGP1, BPNT2, C3, C4A, C4B, CD2, CD59, CLU, CRAT, CSN1S1, DSG2, ENTPD2, EPO, FMOD, GNS, HP, ICAM3, ITGB1, LAMA5, LAMP1, LAMP2, LRG1, LTF,
LUM, M6PR, ORM2, PTGFRN, PTPRC, SCG3, SELL, TFPI, VWF
